GO term: microtubule plus end polymerase activity
Species: Gallus gallus
Database: Gene Ontology annotations
Description: Catalysis of the transfer of tubulin dimers to the plus end of a microtubule. The reaction is reversible depending on the availability of dimers.
Identifier: GO:0061863
Parent terms: is a transferase activity; is a catalytic activity, acting on a protein
Aspect: molecular function
Evidence codes: IEA electronic annotation

Genes annotated directly (1):
- CKAP5 (cytoskeleton associated protein 5): enables, IEA
